negative regulation of cellular senescence
Homo sapiens, miEAA, miRPathDB GO Biological process mature

microRNAs (20):
- hsa-miR-124-3p
- hsa-miR-126-3p
- hsa-miR-138-5p
- hsa-miR-145-5p
- hsa-miR-155-3p
- hsa-miR-181a-5p
- hsa-miR-193b-3p
- hsa-miR-218-5p
- hsa-miR-22-3p
- hsa-miR-29a-3p
- hsa-miR-29b-3p
- hsa-miR-29c-3p
- hsa-miR-33b-5p
- hsa-miR-34a-3p
- hsa-miR-34a-5p
- hsa-miR-497-5p
- hsa-miR-543
- hsa-miR-646
- hsa-miR-6774-5p
- hsa-miR-892b
